Organism: Caenorhabditis elegans
Source: WormEnrichr library GO Molecular Function 2018
Set type: genes annotated to a Gene Ontology molecular function

Genes (22):
odr-3, gpa-6, gpa-13, gpa-12, gpa-2, egl-30, goa-1, gpa-11, gpa-5, gpa-14, gpa-10, gpa-8, gpa-7, gpa-9, gpa-3, gpa-15, gsa-1, gpa-18, gpa-1, gpa-16, gpa-17, gpa-4

Gene list: G-protein beta/gamma-subunit complex binding (GO:0031683)
